KAT7 (lysine acetyltransferase 7)
Homo sapiens, ChEA3 tissue library, all tissues

Content: genes co-expressed with the factor in samples of this tissue

Co-expressed genes (300):
BTBD9, SENP7, KPNA5, TBC1D8B, APOOL, ZBTB20, RIT1, NMD3, NCALD, DPP6, ANK3, CYSLTR1, SPINK9, HERC2P8, ZNF333, HLA-DQA1, MGAT4C, AC006509.7, CNOT7, HERC2P5, RPS6KA5, BTN3A2, RP11-113I24.1, AC018865.5, RP13-93L13.2,
SHISA9, ZNF506, SLC9A4, ZBTB8A, RIPPLY3, ICE2P2, NPM1P40, CICP22, ADAMTSL3, CENPK, NAALADL2, OR7E94P, SCLY, SAG, MGC2752, YIPF4, HNRNPA1P54, ZNF26, CNNM2, RP11-10G12.2, C15orf40, PEX26, FRMPD2B, SLC35E3, AC074367.1,
GEMIN6, KCNJ15, CDKL5, COL8A1, TMEM212, GPM6A, RP11-331G2.6, PDZD7, ZNF556, CCNB3P1, CRISP1, NEK5, COL28A1, RP11-402K9.1, AC026369.1, KRTAP5-7, SLC60A2P1, CDH7, GS1-309P15.4, CTD-2521M24.4, ZNF891, SMURF2, LIPH, ZBTB8B, SPATA17,
CHST12, SHOX, NALF1, CCT6B, ZNF8, TARDBPP1, ZNF121, ZNF445, TSLIG3C, CA5A, USP8, KANK3, SLITRK5, C4orf36, CLEC16A, ARHGEF26, ZNF793, TMEM45A, ABCC9, NEDD4, SIX3, SPC25, NEDD4L, AC129778.2, CFAP54,
AC073065.3, HOOK3, SUGT1P2, LRTM1, DNMT3A, CACNA1A, METTL21A, ZNF385D, ODF2L, CMB9-22P13.1, ZNF70, TCP1P1, UQCRHL, PLD5, SPACA6, ZSCAN23, PATE1, RP11-747H12.5, PCNX2, ZNF688, ZNF527, RP5-1000K24.2, AP1M1, SFT2D2, RP11-365F18.3,
PGBD4, SEZ6, RP3-514P16.1, RP11-484L7.1, PLA2G4E, GOLGA8DP, RNF146, FGF23, NMNAT1, XKR4, SRGAP3, MIPOL1, OPHN1, SULT1B1, FAM221A, ATRX, PGM2L1, EFCAB11, CCDC122, TMEM145, EN2, MCF2L2, PCDHB1, ZBTB25, FAM110D,
GATD1, NDUFV3, PBX1, RP13-685P2.8, ACBD7, REXO1L1P, GRIA3, WDPCP, MAPKAPK5, RPL7P31, PRRG3, RP3-403A15.5, TNRC6B, DNAAF2, RPSAP48, PACRGL, RP11-354K4.1, PPM1K, RASGRP3, ZNF791, C5AR2, LRRC37B, CMC2, OPA3, SLITRK4,
NTM, AGO3, ANKRD36B, AC105342.1, ASIC2, LHX5, PGM5P2, CCDC158, RP11-484L7.2, FAHD2P1, RPAP2, PTCHD1, ORC6, BTBD7P1, GDPGP1, RP11-1217F2.1, LSAMP, FBXO48, ZNF554, ZKSCAN3, PIAS2, PCDHA4, CACNB4, RPL35AP33, CCL16,
OLA1P2, ZC3H8, USP17L23, SBF2, FRK, MANSC1, HAUS6P2, METTL2A, KCNJ2, SRGAP1, FRMPD1, TRIM72, CPEB1, NTNG1, KCNJ3, TRPV1, LASP1NB, SLC19A4P, PLA2G4C, DAND5, ZNF382, PCDH8, CADM1, ZNF726, KLHL33,
ATF6B, IRGQ, RND1, IHO1, NEUROD2, SUZ12P1, RILPL1, SPPL3, PCDHA9, RP11-358L22.2, L2HGDH, RP11-307A17.2, CELF4, WTIP, NOL9, RP11-566K19.12, SLC25A16, RPS6KA6, RNF115, C2orf81, RBMX2P5, BNC2, ING5, LEO1, NPFFR1,
SENP5, ZNF268, ADAMTS4, PDE12, AC012454.4, HNRNPA1P40, ANKRD36, RP11-586D19.1, FOXP1, BASP1, RP11-128B16.5, TRIM73, NUPR1, EBPL, KB-1980E6.2, POLR3K, SDHC, COL6A4P1, DLEU1, RP11-632K20.6, ASB3, ZNHIT1, ELOCP33, AFMID, MARVELD2,
RP5-994D16.11, LINC03042, KLLN, ZMYM5, FAM241A, CCER1, ZNF397, SIRT5, SMAD2, C2orf92, OSBPL6, AC156455.2, MPV17L, BNIP3P28, CTD-2014N11.1, DSTNP2, RP11-390M11.1, FGF8, RP11-478C6.6, TMPRSS11GP, PLAG1, NUP210L, EXOC5P1, INPP5F, ICOSLG
